calcium ion transport into cytosol
Gallus gallus, Gene Ontology annotations

The directed movement of calcium ions (Ca2+) into the cytosol.

Identifier: GO:0060402
Parent terms: is a positive regulation of cytosolic calcium ion concentration; is a calcium ion transmembrane import into cytosol
Aspect: biological process
Evidence codes: IBA biological aspect of ancestor; IEA electronic annotation; ISS sequence or structural similarity

Genes annotated directly (3):
- CACNA1G (calcium voltage-gated channel subunit alpha1 G): involved in, IBA
- RYR2 (ryanodine receptor 2): involved in, IEA
- CACNA1C (calcium voltage-gated channel subunit alpha1 C): involved in, ISS
